PMC7248108-42003 2020 984 MOESM4 ESM.xlsx-Up-regulated FDR 0 05-Gene Names
Homo sapiens, Enrichr library Rummagene signatures

Study: PMC7248108
Set type: gene sets mined from supplementary tables of open-access papers
Resource: https://rummagene.com/

Labelled up (38):
RABEP1 PRR12 PEX6 PRIM1 JARID2 PPP1CC MTX2 DPH2 MASTL CAMKMT QTRT2 ISOC2 TIPIN RTN3 PPFIA1 PTPRZ1 DERPC TWF1 LAMTOR2 EHD4 WRNIP1 SRPRB AKT2 ZNF423 PPP1R14B
PDS5B TINAGL1 FAM234A HNRNPK ATG4B KRR1 BANF1 PDIA3 AP2S1 RPN2 ACIN1 CHTF8 USP47
